Organism: Homo sapiens
Source: Harmonizome dataset GeneSigDB Published Gene Signatures
Set type: PubMedID
Association: gene-PubMedID associations by PubMedID of publication reporting gene signature
Measurement: association by data aggregation

Genes (100):
- ADAM28 (ADAM metallopeptidase domain 28)
- AKR1C3 (aldo-keto reductase family 1 member C3)
- ALDH1A1 (aldehyde dehydrogenase 1 family member A1)
- ANGPT1 (angiopoietin 1)
- ANKRD6 (ankyrin repeat domain 6)
- ARHGAP22 (Rho GTPase activating protein 22)
- ATP9A (ATPase phospholipid transporting 9A)
- B4GALT6 (beta-1,4-galactosyltransferase 6)
- BAALC (BAALC binder of MAP3K1 and KLF4)
- BEX3 (brain expressed X-linked 3)
- BSPRY (B-box and SPRY domain containing)
- BTBD3 (BTB domain containing 3)
- CACNB2 (calcium voltage-gated channel auxiliary subunit beta 2)
- CCNB1IP1 (cyclin B1 interacting protein 1)
- CD34 (CD34 molecule)
- CLGN (calmegin)
- CPA3 (carboxypeptidase A3)
- CRHBP (corticotropin releasing hormone binding protein)
- CRYGD (crystallin gamma D)
- DDAH2 (DDAH family member 2, ADMA-independent)
- DNMT3B (DNA methyltransferase 3 beta)
- DPPA4 (developmental pluripotency associated 4)
- DPYSL3 (dihydropyrimidinase like 3)
- DSG2 (desmoglein 2)
- EFHC1 (EF-hand domain containing 1)
- EGFL7 (EGF like domain multiple 7)
- EHD2 (EH domain containing 2)
- ERG (ETS transcription factor ERG)
- EXTL2 (exostosin like glycosyltransferase 2)
- F2RL1 (F2R like trypsin receptor 1)
- FAM30A (family with sequence similarity 30 member A)
- FANCL (FA complementation group L)
- FBN1 (fibrillin 1)
- FHL1 (four and a half LIM domains 1)
- FLT3 (fms related receptor tyrosine kinase 3)
- FSTL1 (follistatin like 1)
- GATA2 (GATA binding protein 2)
- GNAI1 (G protein subunit alpha i1)
- GUCY1A1 (guanylate cyclase 1 soluble subunit alpha 1)
- HACD1 (3-hydroxyacyl-CoA dehydratase 1)
- HLF (HLF transcription factor, PAR bZIP family member)
- HMGA2 (high mobility group AT-hook 2)
- HOXA10 (homeobox A10)
- HOXA5 (homeobox A5)
- HOXA9 (homeobox A9)
- HSPB1 (heat shock protein family B (small) member 1)
- IGLL1 (immunoglobulin lambda like polypeptide 1)
- IL12RB2 (interleukin 12 receptor subunit beta 2)
- IL18 (interleukin 18)
- IMPDH2 (inosine monophosphate dehydrogenase 2)
- ISYNA1 (inositol-3-phosphate synthase 1)
- ITM2C (integral membrane protein 2C)
- JADE3 (jade family PHD finger 3)
- KIT (KIT proto-oncogene, receptor tyrosine kinase)
- KRT18 (keratin 18)
- LAPTM4B (lysosomal protein transmembrane 4 beta)
- MAP7 (microtubule associated protein 7)
- MDK (midkine)
- ME3 (malic enzyme 3)
- MEIS1 (Meis homeobox 1)
- MEST (mesoderm specific transcript)
- MLLT3 (MLLT3 super elongation complex subunit)
- MPL (MPL proto-oncogene, thrombopoietin receptor)
- MYB (MYB proto-oncogene, transcription factor)
- MYCN (MYCN proto-oncogene, bHLH transcription factor)
- MYH10 (myosin heavy chain 10)
- MYO5C (myosin VC)
- NAP1L3 (nucleosome assembly protein 1 like 3)
- NDN (necdin, MAGE family member)
- NPDC1 (neural proliferation, differentiation and control 1)
- NPR3 (natriuretic peptide receptor 3)
- NPTX2 (neuronal pentraxin 2)
- NREP (neuronal regeneration related protein)
- NRIP1 (nuclear receptor interacting protein 1)
- NUDT11 (nudix hydrolase 11)
- PAWR (pro-apoptotic WT1 regulator)
- PDZD2 (PDZ domain containing 2)
- PKD2 (polycystin 2, transient receptor potential cation channel)
- PLCB4 (phospholipase C beta 4)
- PLOD2 (procollagen-lysine,2-oxoglutarate 5-dioxygenase 2)
- PLS3 (plastin 3)
- PLSCR4 (phospholipid scramblase 4)
- POGLUT2 (protein O-glucosyltransferase 2)
- PROM1 (prominin 1)
- RBPMS (RNA binding protein, mRNA processing factor)
- SCHIP1 (schwannomin interacting protein 1)
- SELENOP (selenoprotein P)
- SERPINE2 (serpin family E member 2)
- SERPING1 (serpin family G member 1)
- SH3BP4 (SH3 domain binding protein 4)
- SOCS2 (suppressor of cytokine signaling 2)
- SPINK2 (serine peptidase inhibitor Kazal type 2)
- SSBP2 (single stranded DNA binding protein 2)
- SV2A (synaptic vesicle glycoprotein 2A)
- TARBP1 (tRNA guanosine 2 -O-methyltransferase TARBP1)
- TFPI (tissue factor pathway inhibitor)
- THSD1 (thrombospondin type 1 domain containing 1)
- TNFSF4 (TNF superfamily member 4)
- TRIP6 (thyroid hormone receptor interactor 6)
- TXNRD3 (thioredoxin reductase 3)

Gene set: 16140871-Table1
Study: PMID:16140871
Link: http://genesigdb.org/genesigdb/signaturedetail.jsp?signatureId=16140871-Table1
